# decreased histone H4-K16 acetylation at telomere during vegetative growth

Organism: Schizosaccharomyces pombe
Source: PomBase single-locus phenotype annotations

A cellular process phenotype observed in the vegetative growth phase of the life cycle in which acetylation of lysine at position 16 of histone H4 in telomeric regions occurs to a lower extent than normal.

Genes whose perturbation gives this phenotype (1):
- leo1 (RNA polymerase II-associated Paf1 complex protein Leo1): leo1delta (deletion, Other) PMID:25972440

Identifier: FYPO:0005534
Synonyms: reduced histone H4-K16 acetylation at telomere during vegetative growth
Parent terms: is a decreased histone acetylation during vegetative growth; is a abnormal histone H3 acetylation during vegetative growth; is a decreased histone H4 acetylation during vegetative growth
